Disease: autosomal recessive congenital ichthyosis 10
Species: Caenorhabditis elegans
Database: Alliance of Genome Resources disease annotations
Description: An autosomal recessive congenital ichthyosis characterized by generalized ichthyosis, moderade erythroderma, palmoplantar keratoderma and hypergranulosis that has material basis in homozygous mutation in the PNPLA1 gene on chromosome 6p21.
Identifier: DOID:0060719
Synonyms: ARCI10; Ichthyosis, PNPLA1-related; PNPLA1-RELATED CONDITION
Parent terms: is a autosomal recessive congenital ichthyosis
Evidence codes: IEA electronic annotation

Associated genes (1):
- atgl-1 (PNPLA domain-containing protein;Patatin-like phospholipase domain-containing protein atgl-1): implicated via orthology, IEA based on PNPLA1 (Hsa), Pnpla1 (Mmu)
